Organism: Homo sapiens
Source: Harmonizome dataset GO Biological Process Annotations 2025
Set type: biological process
Association: gene-biological process associations from curated gene annotations
Measurement: association by literature curation

Genes (10):
C20orf173, ST3GAL1, ST3GAL2, ST3GAL4, ST6GAL1, ST6GAL2, ST6GALNAC2, ST8SIA2, ST8SIA3, ST8SIA4

Gene set: sialylation
The covalent attachment of sialic acid to a substrate molecule. (Gene Ontology, GO_0097503)
Link: http://amigo.geneontology.org/amigo/term/GO:0097503
